# Deafness craniofacial syndrome

Organism: Homo sapiens
Source: Enrichr library Rare Diseases GeneRIF Gene Lists
Set type: genes associated with a disease
Resource: https://www.ncbi.nlm.nih.gov/gene/about-generif

Genes (15):
GJA1 BCOR CHD7 TCOF1 PEX1 TBC1D24 TXNL4A AMMECR1 LRP2 RAB40AL CDK10 PAX3 HOXA1 BCL6 PEX6
